Disease: Mental Retardation, X-Linked Nonsyndromic
Species: Homo sapiens
Database: DisGeNET, curated associations
UMLS: C3501611
Class: Disease or Syndrome

Associated genes (13):
- AGTR2 (angiotensin II receptor type 2): score 0.30; CLINGEN; 5 papers
- CLCN4 (Cl-/H+ antiporter 4): score 0.30; CLINGEN; 3 papers
- DLG3 (discs large MAGUK scaffold protein 3): score 0.30; CLINGEN; 7 papers
- ACSL4 (acyl-CoA synthetase long chain family member 4): score 0.30; CLINGEN; 7 papers
- GDI1 (GDP dissociation inhibitor 1): score 0.30; CLINGEN; 6 papers
- SYP (synaptophysin): score 0.30; CLINGEN; 4 papers
- ZNF711 (ZFX family zinc finger ZNF711): score 0.30; CLINGEN; 4 papers
- AP1S2 (adaptor related protein complex 1 subunit sigma 2): score 0.30; CLINGEN; 12 papers
- ARHGEF6 (Rac/Cdc42 guanine nucleotide exchange factor 6): score 0.30; CLINGEN; 4 papers
- HUWE1 (HECT, UBA and WWE domain containing E3 ubiquitin protein ligase 1): score 0.30; CLINGEN; 15 papers
- FTSJ1 (FtsJ RNA 2'-O-methyltransferase 1): score 0.30; CLINGEN; 7 papers
- PTCHD1 (patched domain containing 1): score 0.30; CLINGEN; 5 papers
- ZNF81 (zinc finger protein 81): score 0.30; CLINGEN; 0 papers
